Organism: Schizosaccharomyces pombe
Source: PomBase single-locus phenotype annotations

Genes whose perturbation gives this phenotype (4):
- nup107 (nucleoporin Nup107): nup107delta (deletion, microscopy) PMID:15116432
- pno1 (KH domain RNA-binding protein Pno1): pno1delta (deletion, microscopy) PMID:15116432
- nup120 (nucleoporin, WD repeat Nup120): nup120delta (deletion, microscopy) PMID:15116432
- nup85 (nucleoporin Nup85): nup85delta (deletion, cell growth assay) PMID:15116432

Phenotype: inviable after spore germination, multiple cell divisions, normal septum morphology
A phenotype in which a spore germinates to produce an inviable cell that has one or more septa with normal size, shape, or structure, and that undergoes two or more rounds of cell division, and then dies.
Identifier: FYPO:0004118
Synonyms: inviable following spore germination, multiple cell divisions, normal septum morphology; inviable germinated spore, multiple cell divisions, normal septum morphology; lethal after spore germination, multiple cell divisions, normal septum morphology
Parent terms: is a inviable after spore germination, multiple cell divisions; is a normal septum morphology
